Gene list: GOMF_SALT_TRANSMEMBRANE_TRANSPORTER_ACTIVITY
Species: Mus musculus
Database: MSigDB 2026.2.Mm, GO molecular function
Description: salt transmembrane transporter activity
Exact source: GO:1901702

Members (13):
Slc2a9, Slc22a13, Slc52a2, Abcg2, Slc23a1, Slc17a3, Abcc4, Slc29a3, Slc17a4, Slc17a1, Slc17a2, Slc22a12, Abcg3
